congenital nonspherocytic hemolytic anemia 4
Saccharomyces cerevisiae S288C, Alliance of Genome Resources disease annotations

A congenital nonspherocytic hemolytic anemia that has material basis in homozygous or compound heterozygous mutation in the PHI gene (GPI) on chromosome 19q13.

Identifier: DOID:0051005
Synonyms: CNSHA4; DISORDER OF GLYCOLYSIS; GPI-RELATED CONDITION; HEMOLYTIC ANEMIA DUE TO GLUCOPHOSPHATE ISOMERASE DEFICIENCY; Nonspherocytic Hemolytic Anemia due to Glucose Phosphate Isomerase Deficiency
Parent terms: is a autosomal recessive disease; is a congenital nonspherocytic hemolytic anemia; is a inherited metabolic disorder
Evidence codes: IEA electronic annotation

Associated genes (1):
- PGI1 (glucose-6-phosphate isomerase): implicated via orthology, IEA based on GPI (Hsa)
